Phenotype: increased intestinal adenocarcinoma incidence
Species: Mus musculus
Database: Mouse Genome Informatics, Mammalian Phenotype annotations of single-gene genotypes
Description: higher than normal incidence of a malignant neoplasm of epithelial cells in the intestine
Identifier: MP:0002957
Parent terms: is a abnormal intestine morphology; is a increased adenocarcinoma incidence; is a increased gastrointestinal tumor incidence
Child terms with annotated genes: increased small intestine adenocarcinoma incidence (6); increased large intestine adenocarcinoma incidence (8)

Genes whose perturbation gives this phenotype (16):
- Ppard (peroxisome proliferator activator receptor delta): Ppard<tm1Jps>/Ppard<tm1Jps> PMID:15048110
- Muc2 (mucin 2): Muc2<tm1Avel>/Muc2<tm1Avel> PMID:11872843
- Tnk1 (tyrosine kinase, non-receptor, 1): Tnk1<tm1Sksuf>/Tnk1<+> PMID:18974114
- Dcc (DCC netrin 1 receptor): Dcc<tm1.1Mehl>/Dcc<tm1.1Mehl> PMID:22158121
- Msh3 (mutS homolog 3): Msh3<tm1Rak>/Msh3<tm1Rak> PMID:10706084
- Gnai2 (G protein subunit alpha i2): Gnai2<tm1Lbi>/Gnai2<tm1Lbi> PMID:7663509
- Mlh1 (mutL homolog 1): Mlh1<tm1Lisk>/Mlh1<tm1Lisk> PMID:11940649; Mlh1<tm1Rak>/Mlh1<tm1Rak> PMID:19805137
- Smad3 (SMAD family member 3): Smad3<tm1Cxd>/Smad3<tm1Cxd> PMID:10064594; Smad3<tm1Par>/Smad3<tm1Par> PMID:9753318; Smad3<tm1Par>/Smad3<tm1Par> PMID:16424015
- Apc (APC, WNT signaling pathway regulator): Apc<Min>/Apc<+> PMID:2296722; Apc<tm1Rak>/Apc<+> PMID:8090754; Apc<tm1Cip>/Apc<+> PMID:15502862; 2 more
- Ctnnb1 (catenin beta 1): Ctnnb1<tm1.2Wvv>/Ctnnb1<+> PMID:21307168
- Bub1b (BUB1B, mitotic checkpoint serine/threonine kinase): Bub1b<Gt(neo-btk)1Dai>/Bub1b<+> PMID:14744753
- Msh2 (mutS homolog 2): Msh2<tm1Wed>/Msh2<tm1Wed> PMID:14568978; Msh2<tm1Wed>/Msh2<tm1Wed> PMID:14744764
- Pole (polymerase (DNA directed), epsilon): Pole<tm1.1Bdp>/Pole<tm1.1Bdp> PMID:19805137
- Il10 (interleukin 10): Il10<tm1Cgn>/Il10<tm1Cgn> PMID:11285204
- Pold1 (polymerase (DNA directed), delta 1, catalytic subunit): Pold1<tm1.1Bdp>/Pold1<tm1.1Bdp> PMID:19805137
- Rassf1 (Ras association (RalGDS/AF-6) domain family member 1): Rassf1<tm1.2Brd>/Rassf1<tm1.2Brd> PMID:16135822

Further genes annotated to more specific terms (7):
- Lig4 (ligase IV, DNA, ATP-dependent)
- Ltbp4 (latent transforming growth factor beta binding protein 4)
- Tgfb1 (transforming growth factor, beta 1)
- Rnf20 (ring finger protein 20)
- Smurf2 (SMAD specific E3 ubiquitin protein ligase 2)
- Htatip2 (HIV-1 Tat interactive protein 2)
- Ssbp2 (single-stranded DNA binding protein 2)
